GO term: Wnt signaling pathway
Species: Mus musculus
Database: Gene Ontology annotations
Description: The series of molecular signals initiated by binding of a Wnt protein to a frizzled family receptor on the surface of a target cell and ending with a change in cell state.
Identifier: GO:0016055
Synonyms: frizzled signaling pathway; frizzled signalling pathway; Wg signaling pathway; Wg signalling pathway; Wingless signaling pathway; Wingless signalling pathway
Parent terms: is a cell surface receptor signaling pathway
Child terms with annotated genes: non-canonical Wnt signaling pathway (42); canonical Wnt signaling pathway (89); Wnt signaling pathway involved in somitogenesis (2)
Aspect: biological process
Evidence codes: IBA biological aspect of ancestor; IDA direct assay; IEA electronic annotation; IGI genetic interaction; IMP mutant phenotype; IPI physical interaction; ISO sequence orthology; ISS sequence or structural similarity

Genes annotated directly (80):
- Apc (APC, WNT signaling pathway regulator): acts upstream of or within, IDA PMID:10346819; IMP PMID:12645927 | involved in, IEA
- Axin1 (axin 1): acts upstream of or within, IDA PMID:11113207; IPI with Dvl1 PMID:11113207
- Bbip1 (BBSome interacting protein 1): acts upstream of or within, IMP PMID:27687499
- Bbs4 (Bardet-Biedl syndrome 4): acts upstream of or within, IMP PMID:27687499
- Bcl7a (B cell CLL/lymphoma 7A): acts upstream of or within, IMP PMID:36305367
- Ccdc134 (coiled-coil domain containing 134): acts upstream of or within, IMP PMID:34382738
- Ccn3 (cellular communication network factor 3): involved in, IDA PMID:20182440
- Ccnd1 (cyclin D1): acts upstream of or within, IDA PMID:19056892
- Ccne1 (cyclin E1): acts upstream of or within, IDA PMID:19056892
- Cd44 (CD44 antigen): acts upstream of or within, IDA PMID:19056892
- Cela1 (chymotrypsin-like elastase family, member 1): acts upstream of or within, IMP PMID:17222338
- Celsr2 (cadherin, EGF LAG seven-pass G-type receptor 2): involved in, IDA PMID:12755329; IEA
- Cul3 (cullin 3): acts upstream of or within, IDA PMID:19056892
- Cxxc4 (CXXC finger 4): acts upstream of or within, IPI with Dvl1 PMID:11113207
- Ddb1 (damage specific DNA binding protein 1): acts upstream of or within, IDA PMID:19056892
- Ddx3x (DEAD box helicase 3, X-linked): involved in, ISO
- Dkk4 (dickkopf WNT signaling pathway inhibitor 4): acts upstream of or within, IDA PMID:18508042
- Dlx3 (distal-less homeobox 3): involved in, IMP PMID:18684741
- Drd2 (dopamine receptor D2): involved in, ISO; IEA
- Dvl2 (dishevelled segment polarity protein 2): involved in, IMP PMID:25190059; IEA
- Enpp1 (ectonucleotide pyrophosphatase/phosphodiesterase 1): involved in, IMP (part of bone development) PMID:32980560
- Epm2a (epilepsy, progressive myoclonic epilepsy, type 2 gene alpha): acts upstream of or within, IMP PMID:16971387
- Etv2 (ets variant 2): acts upstream of or within, IDA PMID:18462699
- Fermt2 (fermitin family member 2): involved in, ISS; IEA; ISO
- Frat2 (frequently rearranged in advanced T cell lymphomas 2): acts upstream of or within, IGI with Gsk3b PMID:23074275; IGI with Dvl1 PMID:23074275
- Fzd1 (frizzled class receptor 1): involved in, ISO; IEA
- Fzd10 (frizzled class receptor 10): acts upstream of or within, IGI with Fzd1 PMID:15923619; IGI with Lrp5 PMID:15923619; IGI with Wnt7a PMID:15923619 | involved in, IEA
- Fzd4 (frizzled class receptor 4): involved in, IGI with UniProtKB:Q9QZH0 (occurs in hippocampal neuron) PMID:25424568; IEA; ISO
- Fzd5 (frizzled class receptor 5): acts upstream of or within, IGI with Wnt10b PMID:11092808; IGI with Wnt2 PMID:11092808; IGI with Wnt5a PMID:11092808
- Fzd8 (frizzled class receptor 8): acts upstream of or within, IDA PMID:19129494 | involved in, IDA PMID:11357136
- Fzd9 (frizzled class receptor 9): involved in, ISO; IEA
- Gsk3b (glycogen synthase kinase 3 beta): acts upstream of or within, IGI with Frat2 PMID:23074275; IGI with Dvl1 PMID:23074275 | involved in, IEA; ISO
- Hesx1 (homeobox gene expressed in ES cells): acts upstream of or within, IDA PMID:24520934
- Ifrd1 (interferon-related developmental regulator 1): acts upstream of or within, IMP PMID:37603466
- Ifrd2 (interferon-related developmental regulator 2): acts upstream of or within, IMP PMID:37603466
- Klhl12 (kelch-like 12): involved in, ISS; IEA; ISO
- Krt6a (keratin 6A): acts upstream of or within, IDA PMID:19056892
- Ldb1 (LIM domain binding 1): acts upstream of or within, IMP PMID:12490556
- Lrp4 (low density lipoprotein receptor-related protein 4): acts upstream of or within, IDA PMID:16207730; IDA PMID:18508042
- Lrp5 (low density lipoprotein receptor-related protein 5): acts upstream of or within, IMP PMID:22272305
- Lrp6 (low density lipoprotein receptor-related protein 6): acts upstream of or within, IGI with Lef1 (part of forebrain neuroblast division; occurs in dentate gyrus) PMID:14715945; IMP (part of somitogenesis; occurs in tail somite) PMID:15469977; IMP (part of forebrain neuroblast division; occurs in cerebral cortex) PMID:16920270 | involved in, ISO
- Lzts2 (leucine zipper, putative tumor suppressor 2): acts upstream of or within, IGI with Wnt3a (occurs in fibroblast) PMID:23275340
- Macf1 (microtubule-actin crosslinking factor 1): acts upstream of or within, IGI with Gsk3b PMID:16815997; IMP PMID:16815997
- Mamdc4 (MAM domain containing 4): acts upstream of or within, IMP (occurs in intestine epithelium) PMID:38787854
- Mir106b (microRNA 106b): acts upstream of or within, IDA (occurs in skin) PMID:16682203
- Mir15a (microRNA 15a): acts upstream of or within, IDA (occurs in skin) PMID:16682203
- Mir182 (microRNA 182): acts upstream of or within, IDA (occurs in skin) PMID:16682203
- Mir195a (microRNA 195a): acts upstream of or within, IDA (occurs in skin) PMID:16682203
- Mir196a-1 (microRNA 196a-1): acts upstream of or within, IDA (occurs in skin) PMID:16682203
- Mir196a-2 (microRNA 196a-2): acts upstream of or within, IDA (occurs in skin) PMID:16682203
- Mir200a (microRNA 200a): acts upstream of or within, IDA (occurs in skin) PMID:16682203
- Mir200b (microRNA 200b): acts upstream of or within, IDA (occurs in skin) PMID:16682203
- Mir20a (microRNA 20a): acts upstream of or within, IDA (occurs in skin) PMID:16682203
- Mir221 (microRNA 221): acts upstream of or within, IDA (occurs in skin) PMID:16682203
- Mir222 (microRNA 222): acts upstream of or within, IDA (occurs in skin) PMID:16682203
- Mir224 (microRNA 224): acts upstream of or within, IDA (occurs in skin) PMID:16682203 | involved in, IEA
- Mir27b (microRNA 27b): acts upstream of or within, IDA (occurs in skin) PMID:16682203
- Mir29b-1 (microRNA 29b-1): acts upstream of or within, IDA (occurs in skin) PMID:16682203
- Mir32 (microRNA 32): acts upstream of or within, IDA (occurs in skin) PMID:16682203 | involved in, IEA
- Mir93 (microRNA 93): acts upstream of or within, IDA (occurs in skin) PMID:16682203
- Mitf (melanogenesis associated transcription factor): acts upstream of or within, IDA PMID:12235125
- Myc (Myc proto-oncogene, bHLH transcription factor): acts upstream of or within, IDA PMID:19056892
- Pitx2 (paired-like homeodomain transcription factor 2): acts upstream of or within, IDA PMID:12464179
- Porcn (porcupine O-acyltransferase): involved in, IMP PMID:17141155; IDA PMID:24798332
- Prickle1 (prickle planar cell polarity protein 1): involved in, IMP PMID:25190059; IMP PMID:26883626
- Ryk (receptor-like tyrosine kinase): acts upstream of or within, IGI with Wnt5a (occurs in commissural neuron; occurs in telencephalon) PMID:16723543; IGI with Wnt5a (occurs in commissural neuron; occurs in corpus callosum) PMID:16723543 | involved in, IDA PMID:15454084; ISO
- Sfrp1 (secreted frizzled-related protein 1): acts upstream of or within, IGI with Sfrp2 (part of somitogenesis; occurs in head paraxial mesenchyme) PMID:18257070; IGI with Dkk1 (part of somitogenesis; occurs in head paraxial mesenchyme) PMID:18257070 | involved in, IEA
- Strn (striatin, calmodulin binding protein): involved in, IBA; IEA; ISO
- Tle4 (transducin-like enhancer of split 4): acts upstream of or within, IDA PMID:15105370
- Wls (wntless WNT ligand secretion mediator): involved in, IMP PMID:19841259; IEA
- Wnt1 (WNT family member 1): involved in, IDA PMID:11357136; IDA (part of Spemann organizer formation) PMID:9192640; IEA
- Wnt10b (WNT family member 10B): acts upstream of or within, IGI with Fzd5 PMID:11092808 | involved in, IEA
- Wnt2 (WNT family member 2): acts upstream of or within, IGI with Fzd5 PMID:11092808 | involved in, IEA
- Wnt3a (WNT family member 3A): acts upstream of or within, IMP (part of forebrain neuroblast division; occurs in neuroblast (sensu Vertebrata); occurs in telencephalon) PMID:10631167 | involved in, IGI with Fzd8 PMID:16115200; IGI with Fzd3 PMID:16115200; IGI with Fzd4 PMID:16115200; IEA
- Wnt4 (WNT family member 4): involved in, IDA (has input Wnt4) PMID:23027131; IEA
- Wnt5a (WNT family member 5A): acts upstream of or within, IGI with Fzd5 PMID:11092808; IGI with Fzd8 PMID:16115200; IGI with Fzd3 PMID:16115200; IGI with Fzd4 PMID:16115200 | involved in, IMP (part of axonogenesis; occurs in dopaminergic neuron; part of midbrain dopaminergic neuron differentiation; occurs in dopaminergic neuron; part of chemorepulsion of dopaminergic neuron axon) PMID:23517308; IEA; ISO
- Wnt6 (WNT family member 6): acts upstream of or within, IDA PMID:11948913; IDA PMID:11973284 | involved in, IEA
- Wnt7a (WNT family member 7A): involved in, IGI with UniProtKB:Q9WVB9 (part of dendritic spine morphogenesis; part of positive regulation of excitatory postsynaptic potential) PMID:21670302; IEA
- Wnt7b (WNT family member 7B): acts upstream of or within, IMP PMID:18367557 | involved in, IEA
- Wnt9b (WNT family member 9B): acts upstream of or within, IMP PMID:16054034 | involved in, IEA

Genes annotated directly: involved in, IEA; ISO (10):
Arl6, Cpe, Dvl1, Fzd2, Gpc4, Nxn, Pkd1, Pkd2, Rac3, Wnt16

Genes annotated directly: involved in, IEA (26):
- Ednra (endothelin receptor type A)
- Ror1 (receptor tyrosine kinase-like orphan receptor 1)
- Wnt3 (WNT family member 3)
- Wnt11 (WNT family member 11)
- Draxin (dorsal inhibitory axon guidance protein)
- 2210016L21Rik (RIKEN cDNA 2210016L21 gene)
- Ednrb (endothelin receptor type B)
- Wnt2b (wingless-type MMTV integration siteWNT)
- Ndp (Norrie disease (pseudoglioma) (human))
- Rnf146 (ring finger protein 146)
- Lef1 (lymphoid enhancer binding factor 1)
- Dixdc1 (DIX domain containing 1)
- Celsr3 (cadherin, EGF LAG seven-pass G-type receptor 3)
- Kremen1 (kringle containing transmembrane protein 1)
- Tcf7l1 (transcription factor 7 like 1 (T cell specific, HMG box))
- Wnt8a (WNT family member 8A)
- Kremen2 (kringle containing transmembrane protein 2)
- Tcf7l2 (transcription factor 7 like 2, T cell specific, HMG box)
- Dvl3 (dishevelled segment polarity protein 3)
- Apc2 (APC regulator of WNT signaling pathway 2)
- Wnt8b (WNT family member 8B)
- Fzd7 (frizzled class receptor 7)
- Wnt10a (WNT family member 10A)
- Tcf7 (transcription factor 7, T cell specific)
- Wnt5b (WNT family member 5B)
- Wnt9a (WNT family member 9A)

Shown not to apply (3):
- Frat1 (frequently rearranged in advanced T cell lymphomas)
- Frat2 : acts upstream of or within, IGI with Frat1 PMID:15681612; IGI with Peg12 PMID:15681612; IMP PMID:15681612
- Peg12 (paternally expressed 12)

Further genes annotated to more specific terms (57):
Adgra2, Sfrp5, Gata3, Ctnnbip1, Pygo1, Col6a1, Klf4, Tmem67, Tmem98, Ep300, Sfrp2, Vps4b, Peg12, Sfrp4, Disc1, Ext1, Vangl2, Ror2, Mir135b, Rac1, Dkk1, Tiam1, Frzb, Mir135a-1, Creld2,
Fzd6, Cthrc1, Fzd3, Celsr1, Sdc1, Abcg2, Siah1a, Mir135a-2, Jup, Edn1, Grhl3, Foxd1, Smad7, Ptk7, Ccdc88c, Siah1b, Bcl9, Dkkl1, Siah2, Snai1, Tgfb1, Myoc, Ctnnb1, Reck, Cav1,
Axin2, Csnk1e, Med12, Bcl9l, Rab5a, Frat1, Pygo2
